# endothelin maturation

Organism: Mus musculus
Source: Gene Ontology annotations
Aspect: biological process
Evidence codes: IEA electronic annotation; ISO sequence orthology

The process leading to the attainment of the full functional capacity of endothelin by conversion of Big-endothelin substrate into mature endothelin.

Genes annotated directly (1):
- Ece1 (endothelin converting enzyme 1): involved in, IEA; ISO

Identifier: GO:0034959
Parent terms: is a peptide hormone processing; part of regulation of systemic arterial blood pressure by endothelin
